# lipid transfer activity

Organism: Candida albicans SC5314
Source: Gene Ontology annotations
Aspect: molecular function
Evidence codes: IBA biological aspect of ancestor; IEA electronic annotation

Removes a lipid from a membrane or a monolayer lipid particle, transports it through the aqueous phase while protected in a hydrophobic pocket, and brings it to an acceptor membrane or lipid particle. This results in intermembrane transfer of lipids.

Genes annotated directly (2):
- HET1 (Het1p): enables, IEA
- MMM1: contributes to, IBA

Further genes annotated to more specific terms (11):
- CAALFM_C603470WA (uncharacterized protein)
- VPS13 (membrane morphogenesis protein)
- CAALFM_C407140WA (uncharacterized protein)
- CAALFM_C401140CA (uncharacterized protein)
- CAALFM_CR09620CA (uncharacterized protein)
- PDR17 (Pdr17p)
- CAALFM_C600890WA (uncharacterized protein)
- SFH5 (Sfh5p)
- SEC14 (phosphatidylinositol/phosphatidylcholine transfer protein)
- CAALFM_C107440WA (uncharacterized protein)
- PDR16 (phosphatidylinositol transporter)

Identifier: GO:0120013
Synonyms: intermembrane lipid transfer activity
Parent terms: is a transporter activity; is a lipid carrier activity
Child terms with annotated genes: phosphatidylinositol transfer activity (5); phospholipid transfer activity (5); sterol transfer activity (2); sphingolipid transfer activity (1)
